Nfatc2 (nuclear factor of activated T cells, cytoplasmic, calcineurin dependent 2)
Mus musculus, ChIP-Atlas target genes

Method: ChIP-seq peaks within 1 kb of the transcription start site, averaged over public experiments; at most 1,000 genes are listed

Genes ranked by mean peak score (1000):
Rbks, Babam2, Asmt, Nme1, Rheb, Snw1, Oasl1, Kbtbd7, Inpp5a, Ilf3, Sars2, Mrps12, D930020B18Rik, Ubox5, Fastkd5, Spcs3, Atp2b1, Nudcd2, Hmmr, Gpr35, Rab11b, Tnfaip3, Itprip, Sap30, Septin7,
Cst7, Glrx, Cntrl, Lbh, Srr, Smg6, Lilrb4b, Trim5, Rilpl2, Sh2b3, Sh2d2a, Exoc5, Ap5m1, Trim12a, Trdmt1, Lilrb4a, Tnf, Tut7, Pnrc1, Sfxn3, Fbl, Wdr36, Bltp1, Zfp386, Luc7l2,
Lrcol1, Smg5, Isy1, Dhrs9, Ptpn22, Slc17a5, Cd200r1, Egr3, Lrp10, Prpf40a, Arl6ip6, Kctd12, Pes1, Cast, Arhgap19, Gpr171, Spag9, Itpkb, Ly96, Dctn6, Scml4, Ccr1, Nsun6, Ssh2, Znhit1,
Plod3, Pou2f2, H1f8, Rps29, Uhmk1, Uba3, Il1r2, Slc39a1, Lrwd1, Alkbh4, A130010J15Rik, Hnrnpc, Pcmt1, Txnl1, Il18, Bco2, Fbxo8, Cep44, Zfp1, Ccdc166, Eef1g, Nucb1, Nsa2, Gfm2, Egr2,
Pnpo, Unkl, Acap1, Itga4, Tas2r134, Dclre1c, Dhx16, Psmd5, Birc5, Acsl4, Esyt3, Milr1, Polr2m, Tlcd1, Nfkbid, Fnip1, Fbxo11, Nr6a1, Brd7, Ndufs8, Lrrc51, Leprot, Zswim4, Kdm3b, Siglecf,
Tagap, Vps29, Rad9b, Fam98a, Cd33, H2-L, H2-D1, Gem, H2-Eb1, Rara, Pabir1, Ehd1, Inpp5b, Usp53, Cd82, Garin5a, Emc10, Ulk3, Sec22b, Atf6, Myo1c, B9d2, Bcl10, M6pr, Hspa12a,
Eno4, Polg2, Cdkn2d, Gtf2h4, Meaf6, Gtpbp8, Rpa2, Ahcyl2, Tmem109, Cox18, Krcc1, Cyp4v3, Fam110a, Ccdc50, Lif, Ndfip1, Prrg4, Ly6a, Dock10, Pgam1, Sun1, Ccl12, Ccl4, Ing1, Prkcsh,
Odad3, Ccr8, Ssc5d, Got2, Mon1a, Parp11, Mob1a, Gstt3, Fxyd5, Mlec, Hspa4l, Cand1, Cass4, Ehd4, Ccdc92, Tmem123, Trafd1, Hikeshi, Zfp809, Anxa11, Gimap6, Sesn2, Itgb1bp1, Hint2, Cpsf3,
Gch1, Stfa2l1, Slc41a1, Sbds, Pank4, Rap1a, Erp29, Pik3ca, Pcna, Gtf2e2, Zfp560, Stard3, Dbi, 3110009E18Rik, Ltc4s, H4c1, H3c1, Cltc, P4hb, Selenot, Kmt5a, Traf6, Ccl3, Popdc2, Senp8,
Myo9a, Pigo, Slc66a3, Mta2, Ppp2ca, Dnajc3, Cry1, Nr4a2, Ube2l6, Spag1, Hif1a, Snx33, Slk, Mterf2, S100a5, Ypel5, Fcgr1, Lmbr1l, Zdhhc17, Nolc1, Chst11, Psmd11, Sspn, Synpo, Sec61a1,
Phf11b, Ppm1h, Dynlt4, Rps16, Huwe1, Chd1, Atp6v0e, Srxn1, Lmbrd1, Mospd3, Gne, Hccs, Rad18, Cln3, Apobr, Npepps, Plek, Ctu1, Azin1, Socs5, Cstf2t, Ifi27, Hacl2, Aplf, Sypl1,
Mto1, Uqcrc1, Crem, Tnfsf10, Scgb1a1, Gsk3b, Mynn, Hycc1, Lrif1, Gins1, Gstm1, Dusp18, 4921536K21Rik, Entpd7, Nlrx1, Coq7, Sertad3, Sirt2, Nfkbib, Bltp3b, Thbs3, Tcf12, Mtx1, Ptpn12, Calhm2,
Ddx49, Cope, Shisal2b, Whamm, Ppih, Abraxas2, Ciart, Ilf2, Gask1b, 9430069I07Rik, Aig1, Tbce, Togaram1, Klhl28, Esco1, Meig1, Hivep2, Zfp438, Pfkfb3, Hspa9, Sorbs1, Zfp273, Snrnp35, Synj1, Camsap2,
Ska2, Xrcc4, Tmem167, Zfp708, Ublcp1, Get3, Traf7, Zfp94, Slc6a12, Mcl1, Zwint, Rap2b, Zfp672, Sh3bp5l, Nfatc1, Pex2, Mtpn, Txlnb, Tjp2, Rnd2, Nfkbia, Itm2c, Clec12a, Bmi1, Rcan1,
Prss2, Dpysl2, Zfp715, Cep120, Arih2, Eea1, Nfe2, Elp6, Snd1, Ppp1r11, Ino80, Evi2a, Evi2, Syce1l, Ctsc, Zfp654, Gimap5, Marchf6, Ylpm1, Adcy7, Ccdc63, Dock8, Picalm, Gm4925, Arl1,
Hk1, Clec2f, Plp2, Fbxo40, Cstf3, Napa, Gm15246, Oas1c, Oas1b, Kdm3a, Clint1, Agpat4, Cdc25c, Vamp4, Sema4a, Srp68, Dnttip2, Pigl, Ncor1, Crb3, Cd74, Arsg, Rbm14, Gm21992, Btbd19,
Tasor, Qrich1, Cish, Cetn3, Ephx1, Dhodh, AI987944, Sec16a, Mettl4, P2ry14, Ing3, Hjurp, A730008H23Rik, Prdx6, Aftph, Acvr1b, Isg20, Dnajb9, Nrros, Icam5, Slamf7, Zfp871, Cdk2ap1, Stard4, Cdc20,
B3gat3, Lrig2, Pithd1, Pank2, Cdk11b, Pgghg, Or10aa1, Nutf2, Ube2m, Tax1bp1, Dusp6, Cdc14a, Ikbkg, G6pdx, Rmnd5a, Shmt1, Zfp949, Slc6a6, Pcbd2, Myl4, Cdc27, Bin2, Akap11, Zfp91, Tent4a,
Ppm1j, Lpxn, Etfdh, 4930579G24Rik, Ubald1, Naa80, Mindy2, Hyal3, Xdh, Tpmt, Kdm1b, Ift57, Orai3, Sugct, Mplkip, Aaas, Ubl3, Nelfa, Glg1, Odad4, Prr11, Nfkb2, Ddx3x, Gtf2a2, Ctbp1,
Rab3a, Dipk1a, Marveld1, Fxr1, Zfp940, Rnf38, Mgat1, Ndufa6, Stx4a, Dtymk, Ascc3, Ngdn, Kansl2, Ubap1, Rab11fip3, Polr3b, Lonp2, Hps6, Ranbp2, Dazap2, Dusp16, Prdm1, Stx6, Slc33a1, Hk2,
Dgkz, Nek8, Arid1b, Otud7b, Eif4g2, Rgcc, Dhx15, Rbm47, Ankrd12, Emp1, Cyb561d1, Ppm1k, Fos, Ccnt1, 4930550C14Rik, Atp10d, Pou2af1, Pbrm1, Eloc, Gga1, Prdm15, Eif3d, Zfp407, Sidt2, Mapk6,
Yju2, Utp23, Apoe, Grk5, Rbck1, Il7r, Mtmr9, Il23a, Dmrta2, Atp7b, Alg11, Gm5544, Tcea1, Smim7, Ppp6r2, Tet2, Selenok, Capn5, Slc9a5, Fhod1, Capzb, Thg1l, Phf5a, Oard1, Nfya,
Fancc, Aco2, Ptbp3, Mrpl55, Mbnl2, Slc25a38, Cops8, Ahctf1, Tmem9b, Gosr2, Ccdc117, C1d, Zap70, Tnip3, Dpep2, Cox7a1, Zfp317, Tnfrsf1a, Spef2, Utp18, Thnsl1, Mbtd1, Enkur, Cacul1, Fam177a2,
Fam177a, Rwdd2b, Fbxo30, Chrnb1, Prf1, Camk1d, Ptprcap, Mastl, Rnf19a, Srpk2, Rars1, Ino80d, Ralgds, Eif4e, Csta3, Fbxw4, Adora3, Rnh1, Cox16, Bnip2, Rbm5, Golph3, Slc25a36, Kri1, Acin1,
1700123O20Rik, Zup1, Mtdh, Zfp574, Slc43a3, Ptcd3, Polr1a, Zc2hc1a, Cops3, Zfp444, Sat1, S100a4, Ing5, Cyp11a1, Tecr, Zfp954, Syne1, Gm6712, Ndufb6, Uspl1, Scimp, Psrc1, Ppp1r15b, Mrpl45, Ints12,
Gstcd, Fblim1, Hemk2, Csta2, Plscr1, Lrrc58, Tmem128, Cnppd1, Smndc1, Psme2, Ap2b1, Tnfsf14, Stfa2, Slc7a1, Saysd1, Cr1l, BC051142, Nhlrc1, Utp3, Gpr160, Cfap418, Nkiras2, Enox2, Slc16a13, Gbp5,
Fcrl1, Hint1, Mef2a, Ap3d1, Tnrc6a, Sfswap, Myo1d, Frmd6, Ncoa1, Dctn1, Ctsl, Blvrb, Ctdsp1, Trmo, Gon4l, U2af2, Mtfr1, Gm32856, Cry2, Tnrc18, Suclg2, Nudt16, Mthfs, Eif3j2, Eif3j1,
Clec4a1, Cstdc4, Gtf3c2, Zscan29, Spef1l, Ms4a20, Rabgef1, Ppip5k2, Zfp12, Slc12a6, Rpl29, Prrc2a, Casc3, Tigit, Taf1, Slco4a1, Pnp, Cd200r3, Depdc5, Snap23, Clec4b1, Mtrf1, Lsm6, Nedd8, Ncstn,
Gmpr2, Copa, Ciita, Noazfp, Shisa5, Rps12, Map3k8, Zbtb41, Trappc4, Rps25, Zbtb3, Tcf3, Ddx55, Mavs, Atxn7, Per2, Abi1, Crebzf, Soat2, Mras, Mettl25, Il2rg, E2f8, Ccdc59, Pank3,
Vps28, Gbp10, Arl15, Kat2b, Atxn7l1, Zfp622, Rmc1, Neurl2, Dnaja1, Ctsa, Ubap2l, Ltap1, Zc3h3, Skp1, Mcub, Hcst, Eogt, Ikzf3, Gcnt2, Zfp664, Pole3, 4933430I17Rik, Lax1, Gprin3, Atg16l2,
Spred2, Ptch1, Zfp219, Tox4, Rab2b, Ddx1, Polr1b, Map3k14, Lrrfip2, Arhgap4, Slc9b2, Iscu, Clec4e, Jdp2, Il6ra, Plec, Pdcd4, Nrm, Isyna1, Dpagt1, Qtgal, Spry2, Traf3ip3, Fam53c, Ctdsp2,
Csde1, Mtch2, Mpp4, Lsm5, Ghitm, Brd2, Tmem33, Slc25a42, Galm, Eif3c, Ehbp1l1, Bcl2a1d, Tm9sf4, Ndc80, Rbm39, Erbin, 1810010H24Rik, Pold1, Ggnbp2, Dohh, Chit1, Cdkn2c, Atp1b3, Trp53rkb, Spty2d1,
Rab27a, Prr12, Ints14, Fam162a, Zfpm1, Ptk2, Lag3, Eif3l, Cisd3, Ppt2, Orai2, Neil1, Ankhd1, Sec14l1, Rab43, Gls, Stim1, Pnisr, Heatr5a, Alyref2, Agmo, Yif1b, Tcf7l2, Dact3, Wipf1,
Tbc1d10b, Mylpf, Zfp87, Zfp85, Poglut2, Dcstamp, Bivm, Arhgef15, Ufsp2, Rps13, Cd53, Cfap96, Ttc9c, Pik3r2, Hnrnpul2, Camta1, Zfp260, Usp1, Gbp3, Tsc22d2, Thoc2l, Prpf6, Npr3, Jade1, Stn1,
Mpp7, Irf5, Jak3, Atf4, Usp47, Smad5, Rtn4, Trpv2, Trim35, Cdk5, Sp110, Slamf6, D16Ertd472e, Nf2, Thrap3, Gab3, Dhrs7b, Gapt, Dnpep, Hsd17b11, Bcl2a1c, Setx, Elof1, Ube2g2, Rpsa,
Pwwp3a, Pip4k2b, Furin, Rabl3, Gtf2e1, Elovl1, Bcat1, Ccl7, Tra2a, Fuz, Eif4b, Pop4, Fxyd2, Dnah1, Mapk9, Fbxo28, Zfp433, Ipo13, Gm32687, Dcph1, Nuggc, Ift38, Angptl2, 1700037C18Rik, Prickle1,
Mtmr11, Havcr2, Ift22, Ell, Cdk5rap2, Tmem79, Pilra, Cryl1, Tk1, Lrch4, Ldha, Cdc42, Afmid, Top1, Pepd, Mfsd12, Prmt2ip, Seh1l, Net1, Gsn, Ubn1, Sfr1, Prss41, Hnrnpa3, Glyr1,
Cyb561, Brat1, Zkscan5, Fzr1, Lcp2, Gpr68, Ddx19a, Mtch1, Hacd4, Etaa1, Tmem229b, Cpt1a, Vps13b, Sytl3, Sp1, Klhl6, 1810030O07Rik, Lims1, Kdelr2, Ttll1, Nr1h2, Trim8, Slc27a1, Plekha2, Trir,
Nnt, Denr, Tsga10, Tmed5, Slamf9, Fcrlb, Elmod2, Ccdc18, Cbl, Usp9x, Tpm3, Susd1, Srd5a3, Hmgb3, Txn2, Rmnd5b, Mpeg1, Larp4, Tmpo, Rps19, Rab1a, Ppm1d, Pold4, Larp1b, Atp10a,
Zfp800, Cul1, Trak1, Osbpl3, Morf4l2, Heatr1, Ier3, Tpcn1, Socs3, Drc10, Ankrd6, Lclat1, Klhl21, Dut, Ube2n, Rpl41, Mysm1, Tmem117, Polg, Gripap1, Rraga, Lyrm1, Dcun1d3, Chmp4b, Gpank1
